positive regulation of bone resorption
Bos taurus, Gene Ontology annotations

Any process that activates or increases the frequency, rate or extent of bone resorption.

Identifier: GO:0045780
Synonyms: up regulation of bone resorption; up-regulation of bone resorption; upregulation of bone resorption
Parent terms: is a regulation of bone resorption; is a positive regulation of multicellular organismal process
Regulates: positively regulates bone resorption
Aspect: biological process
Evidence codes: IEA electronic annotation; ISS sequence or structural similarity

Genes annotated directly (1):
- DEF8 (differentially expressed in FDCP 8 homolog): involved in, ISS

Genes annotated directly: involved in, IEA (8):
- DCSTAMP (dendrocyte expressed seven transmembrane protein)
- DLK1 (delta like non-canonical Notch ligand 1)
- FCGR3A (Fc fragment of IgG, low affinity IIIa, receptor (CD16a))
- MC4R (melanocortin 4 receptor)
- PLEKHM1 (pleckstrin homology and RUN domain containing M1)
- RUFY4 (RUN and FYVE domain containing 4)
- SYK (spleen associated tyrosine kinase)
- TNFSF11 (TNF superfamily member 11)
